Organism: Homo sapiens
Source: ChIP-Atlas target genes
Method: ChIP-seq peaks within 1 kb of the transcription start site, averaged over public experiments; at most 1,000 genes are listed

Genes ranked by mean peak score (1000):
SPATC1L, ZNF687, DCAF7, ATP5F1B, RFX1, RAB5B, SLC25A25, NAIF1, DNM2, ABHD2, LRCH4, FBXO24, NLK, TOM1L2, DRC3, ZSWIM3, ACOT8, ZNF595, SP2, HBP1, EVI5L, MAF1, TMEM60, PHTF2, OSBP,
HNRNPC, TCERG1, CIC, FLAD1, ANKHD1-EIF4EBP3, ANKHD1, FBH1, ANKRD16, SP1, PWWP2A, EIF2AK3, SPAG7, HNRNPL, GATAD2A, TEPSIN, NDUFAF8, PABPN1, ALKBH7, TMEM160, CENPA, H2AZ2, CYTH2, NFATC2IP, AK2, GPR108,
PODNL1, DCAF15, KAT6B, STIP1, RNF5, AGPAT1, KHSRP, STT3A, G3BP1, PRMT1, SPSB3, RAB11B, ZBTB3, JUP, TRAF2, NFE2L1, FRYL, ZNF654, CGGBP1, KMT5C, MTOR, EIF4A1, TUBB4B, ENSA, BPGM,
KDM4B, PRKACA, TBC1D10B, MYL11, DCUN1D4, PAIP2B, TOM1, MPV17L2, PROSER3, HSPB6, KAT7, GLRX5, ANP32E, ZSWIM4, CCDC61, SLC25A42, DCTN4, SIN3A, CNOT3, HDGFL2, STX5, CAMTA1, TMEM53, ARMH1, TDRKH,
ZFYVE21, XRCC3, NGDN, ZNF143, LENG1, MTMR12, GBF1, HACL1, BTD, ISOC2, NEMP1, TOMM40, PPP1R3F, PXMP4, ACAP2, BCAS3, TCF3, KCTD2, ATP5PD, TMEM205, CCDC159, IFT27, ACTR1A, NUMB, ARRDC4,
MACO1, ZNF564, SRGAP2, RUMY1, UBP1, HNRNPA1, CBX5, PPM1B, C22orf39, ELMO2, ABCB8, RPL18A, COPZ1, ZNF574, DAPK3, SKA2, PRR11, PRADC1, CCT7, NF2, TOP2A, ZNF691, AP2A1, DDX49, COPE,
ANAPC15, RBM15, DNAJB5, ZMYM5, LOC101927572, ALKBH6, GOLPH3L, ZNF77, ZSCAN20, TPCN1, DRC10, GATAD2B, MAP3K3, ATP5MC1, USF3, RFWD3, JPT1, YIF1A, RAB39A, VCP, CEP131, SFPQ, NDUFS8, MSMO1, RAB3A,
SARNP, ORMDL2, PANK2, CANX, DOLPP1, PAF1, MRTFA, ZMYM2, MTMR4, SLX1B, SLX1A, BOLA2B, BOLA2, INPP5B, UVRAG, HYCC1, TCF19, CCHCR1, KATNB1, ZSWIM1, YJU2, SPTLC2, SPC24, OPA3, BOLA2-SMG1P6,
PTBP1, GTPBP1, GRK6, RAB4B, MAGI3, PRRC2B, CDR2, DDOST, MYH10, ATG9A, ANKZF1, ARL17B, ARL17A, ACTL6A, HNRNPUL1, ANKRD39, XPO1, ZBTB5, NR2C2, MEAK7, RAB40C, SLC25A28, AKTIP, HSPA5, GET3,
ATF7-NPFF, ATF7, WBP1L, DDX39A, MSANTD4, RBM42, KCNAB2, NFIA, SDF2L1, GTF3C5, IP6K1, WDCP, LIN37, PPP2R1A, MON1B, CHLSN, DROSHA, C5orf22, RPLP0, CHCHD3, OSBPL2, SCAI, STAT3, ZRANB3, R3HDM1,
PCNX3, ATP5IF1, TOMM40L, EHBP1, RBM27, CREB3L2, TNRC6B, MLH1, EPM2AIP1, TMX2, MED19, SWSAP1, GNA12, RBM4, PPP2R5A, TANGO2, OGFOD1, NUDT21, PEF1, TMEM38A, SMIM7, JPT2, ZNF443, LAMTOR4, RUMY3,
TTLL5, SPRYD3, ERG28, ZNF718, CHD6, SRGAP2B, RUMY4, COQ8A, SHC1, CKS1B, MIIP, DDX19B, AARS1, ZNF44, TSACC, CCT3, INTS3, ZNF555, FAAP24, CEP89, SLC25A19, STPG1, NIPAL3, WBP1, LRRC45,
CENPX, TMEM94, KANSL1, PGD, CFAP20, NRL, DCAF11, HIBADH, TRIM45, MXD1, HMGCS1, RTN4, SAP30L, ASF1B, PDXP, HGS, ARL16, FAM76A, YBX1, TTBK2, ARVCF, SRGAP2C, RUMY2, TRAFD1, NFYC,
MATCAP1, ANKRD54, PHPT1, GLCCI1, BBS12, KMT5A, FICD, TPRN, OTUB2, DDA1, LTN1, C5orf34, SLC26A2, OGDH, MVK, SHKBP1, PNPO, HNRNPR, TXNL4B, DHX38, SAMTOR, TYW1B, LCA5, PSMA5, ZNF775,
MRPL37, CYB5R5, ORC2, BRIP1, KHDC4, FAM117A, KCTD9, CDCA2, TP53BP1, ZNF724, ZNF774, GOLGB1, ZBTB20, NCOA2, ALKBH5, PCLAF, LMBR1L, TICRR, EXOC4, INTS4, STK40, SLC39A1, CREB3L4, BCL6, SLC35E2B,
SARS2, MRPS12, WHAMM, CYB5A, BABAM1, RHPN1, SLC2A8, ERAP1, STK11, TRAF7, INCENP, FRMD5, BAZ1B, OS9, SNRNP25, POLR3K, DCAF4, FAM161A, ZCCHC17, SNRNP40, CEP68, GTPBP3, KIF1B, SFXN5, FNBP4,
LAPTM4A, DERL3, UGP2, KPNB1, PGAP2, LMTK2, LMAN2, CREBRF, SEPHS2, MRPL28, ERCC2, HOMEZ, RNF34, COQ7, NDUFAB1, DNAAF3, PPP6R3, CNPY3, ZNF436, C9orf85, ABHD17B, TXNDC16, GPR137C, CNOT1, ETV5,
FBXO8, CEP44, PDP2, CHAF1A, RUVBL2, GYS1, ITFG2, OXSR1, HLTF, VBP1, MYH9, ZSCAN32, ZNF174, NXT1, PCYOX1L, PRPF40A, ARL6IP6, MDC1, PPIA, MSH5, PMF1-BGLAP, PMF1, CHD8, RBM14-RBM4, RBM14,
PDE6D, COPS7B, USP16, TCP1, MRPL18, RAB5C, GBA1, RAB40B, MRPL34, ABHD8, HEXIM2, ACTR2, EMC9, ARL4A, RGS9BP, ANKRD27, SAXO6, PPM1K, RRBP1, CHCHD2, PC, SYVN1, SP3, FAM222B, EIF5,
XRCC4, TMEM167A, CALR, POLRMT, VPS35, CEP152, KANSL2, WBP11, C12orf60, ZC3H6, RSBN1L, MED30, ZDHHC9, PACSIN2, ATP6AP2, TEDC1, ZNF493, ADRM1, BRPF3, GPR180, ITSN1, CRYZL1, AIM2, MTFR2, TRAPPC6A,
BLOC1S3, RPN2, MROH8, NUDT2, KIF24, DPP3, ERI3, LINC02210-CRHR1, LRRC61, PNN, ACYP1, SNRPA, ACTMAP, PRR13, HAPSTR1, FYN, RNF20, RFX2, ZNF776, SETD5, ABCA7, RUVBL1, RMI1, HNRNPK, CREB3L3,
PCF11, PNKD, AAMP, DNAJC14, SZT2, SIRT2, NFKBIB, MED8, DDX50, RPUSD3, UFD1, MLLT1, CDC45, SEC24C, WDR74, DUSP10, CCNL2, ZDHHC5, MCM3, PPFIBP1, CEP164, TMEM9, MXD4, ZNF101, TMEM161A,
PPP2R5E, HDAC4, PIN1, BCL2L1, PLPBP, CYLD, BBX, RAB8A, DCLRE1B, AP4B1, NUDC, IER5L, ING1, EXOC6, P4HB, OTUD5, PGP, FER, ELAC2, SIVA1, SEL1L, FANCF, ACTR3C, CEP85, PRDM7,
ATP6AP1, POLR3A, ZNF141, ZNF138, HINFP, COX6B1, STARD3NL, NBR1, DIAPH3, XAB2, CKAP2L, FAM185A, MANF, RAD54L, TPRG1L, OXR1, GOT1, DPH2, TPD52L2, BUB3, RNF13, TROAP, WDR81, ZNF726, GID4,
ATPAF2, MTR, TTF2, ARID4A, HINT2, TYK2, TOP2B, DHCR7, PDCD11, ATP5MK, RSPRY1, PSME3IP1, SCAMP2, ATP7B, ALG11, CDK5RAP3, YPEL2, MIEF2, GGPS1, ARID4B, PRPF8, NLRP6, MOSPD3, METTL13, ANP32A,
ENO1, FKBP5, TYW1, SBDS, UTP11, POLR1D, LNX2, YWHAQ, SELENOI, ADGRF3, TSPAN31, SMDT1, ARAF, VEZT, FGD6, MAPKAPK3, CISH, KANK3, STIL, RMI2, HS3ST3B1, NMT1, DCAKD, CCDC146, ABL1,
ZBTB18, C10orf143, CDKN3, LMAN2L, SCAF8, CYP2R1, MAML1, NOL6, CIT, LCMT1, DNAJC27, CCDC137, WASF2, TMEM218, RNF4, CDC25A, RPS6KA5, DGLUCY, GRPEL1, FAM32A, TIMM44, RPL13A, NSDHL, DNAL4, CETN2,
DGCR8, CAND1, UNG, TAF1C, MAMSTR, MPZL1, THAP9, SEC31A, SPRING1, RNFT2, TARS1, DAZAP2, SETD3, NR3C2, CCNK, MVD, MORF4L2, FBRS, MPND, CBLB, RPL36AL, MGAT2, NUFIP2, PDIA6, SPIDR,
SLC39A3, MRPL4, SFXN3, PDZD7, DLGAP5, PRC1, CAT, KDM4A, AFG2B, NUCKS1, GATM, TMBIM6, ROGDI, LIN52, ALDH6A1, RTRAF, FHIT, ACTN1, GTPBP6, UBE2C, MED7, TMEM45A, AZIN1, AEN, TSLIG1,
TTC23, RBBP4, LRRC28, ZDHHC24, ACTN3, PJA2, EIF1, PHF14, MPHOSPH8, AMD1, SLC41A1, EIF2B2, SPC25, SLF2, MECP2, DBP, HMGB2, NSMCE1, FMN1, ZNF17, FMNL3, AGFG2, CCNG1, OPLAH, IMMP1L,
ELP4, COX14, FAM156A, SNRPD2, QPCTL, CASP8AP2, KBTBD3, DNAAF8, ANKS3, AASDHPPT, AP3D1, GGCT, ZNF430, AKT1S1, ZNF211, SMARCA2, NONO, CETN3, CROT, TPX2, WIPI1, ZSCAN31, RBMX, ZFAND6, ONECUT2,
INIP, TRIM68, SND1, PPIL1, TMEM170A, FLYWCH2, STAT2, LUC7L2, VAMP1, CENPM, RARS2, ORC3, ARHGAP19, LSM10, COQ8B, C19orf53, CALU, LIX1L, CS, GNAZ, COX8A, ZNF280A, PARD6B, YJU2B, UBALD2,
NUDT16, GLCE, CDC23, ZCCHC14, STARD7, UBE2S, CYB5B, RGMB, SSR3, HNRNPAB, MEX3C, PIGM, ZNF563, NARF, DYNLRB1, RPSA, NEU1, ZNF250, HNRNPA0, CDC25C, NUCB2, ACTR1B, IFI27L1, DDX24, CLPX,
RNF121, LOC100133315, RNF6, MZF1, EPHB3, DCBLD2, HNRNPH2, KIF22, RITA1, DDX54, ASPM, INHBE, ZNF823, UBE2I, STRIP1, CBX8, ZNF273, TPRA1, PRMT5, PCYT1A, PAK1IP1, C6orf52, PLCL1, STK11IP, ATP5F1E,
ZBED5, SLC25A3, FH, SSR4, IDH3G, RBX1, HNRNPLL, ZBTB7B, ID2, TBCB, POLR2I, MSH2, TMEM184C, SLC15A4, SPATA2, ATF6B, NABP2, ENTPD7, ESR2, ZNF805, SORT1, TRAPPC11, RWDD4, DUSP7, TMUB2,
RRAGC, LSM4, CTPS1, ZNF552, HSPA1B, CFAP36, MTRFR, ATP6V1E1, PSMD11, SLC46A3, HSP90B1, ZDHHC12, LZTFL1, ZNF875, PER2, GPR137, BLM, HRAS, KLHL25, SRP19, RNF181, SIRT4, PAN2, LAS1L, COA6,
DCTN3, WDR6, STARD5, MYH14, PLEKHH2, KDM6A, MTMR14, CDC20, ZMAT2, HCCS, HGH1, CCDC28A, ZNF324B, ELOC, METTL14, NCK1, EPB41, NACA, ZNF799, DDX11, ERCC1, PGK1, MCM7, AP4M1, ZNF473,
VRK3, TDP1, EFCAB11, RSPH4A, KCTD7, HDAC11, EHD4, LETM2, AKAP8, TMA7, CCDC51, RAP2B, SMYD3, C21orf58, PPP1R7, PASK, PAAF1, COA4, ZNF367, TULP3, RIN3, RALGPS1, PNKP, PKNOX1, SLC52A2,
FBXL6, GOLIM4, RPA2, CDK16, CTTNBP2NL, NET1, KLF5, CDK5R2, RIOK1, CAGE1, WDR45, ZNF626, STT3B, RALB, OSBPL9, FAR1, MTHFD2, GLO1, ZNF417, TBCE, PNPLA8, SLC35E2A, RBM48, PEX1, TMTC4,
FOXK2, ECSIT, RPL27, SRSF6, MAP3K9, PEX16, MTF1, BBS10, IL6ST, HSPA1L, HSPA1A, DMWD, HSCB, CHEK2, MAN2A2, SUOX, ORAI3, SNX32, NUP214, UMAD1, FKBP3, AIP, PHB2, KATNIP, GTF3C1

Factor: DDX20 (DEAD-box helicase 20)
